# corticotropin-releasing hormone receptor 2 binding

Organism: Rattus norvegicus
Source: Gene Ontology annotations
Aspect: molecular function
Evidence codes: IBA biological aspect of ancestor; IDA direct assay; IEA electronic annotation; IPI physical interaction

Binding to a corticotropin-releasing hormone receptor type 2 (CRHR2). The CRHR2 has several splice variants that are located in sub-cortical areas of the brain and in the periphery.

Genes annotated directly (5):
- Col7a1 (collagen type VII alpha 1 chain): enables, IEA
- Crh (corticotropin releasing hormone): enables, IPI with RGD:733139 PMID:11572971; IDA PMID:12942143; IPI with RGD:733139 PMID:15223302; IBA
- Ucn (urocortin): enables, IPI with Crhr2 PMID:7477349; IBA
- Ucn2 (urocortin 2): enables, IPI with Crhr2 PMID:19334530; IEA
- Ucn3 (urocortin 3): enables, IEA

Identifier: GO:0051431
Synonyms: CRHR2 binding; type 2 corticotropin releasing factor receptor binding; type 2 corticotropin-releasing factor receptor binding
Parent terms: is a corticotropin-releasing hormone receptor binding
